Gene list: adenoid
Species: Homo sapiens
Database: Harmonizome dataset GeneRIF Biological Term Annotations
Description: An enlarged mass of lymphoid tissue at the back of the pharynx characteristically obstructing breathing. (BRENDA Tissue and Enzyme Source Ontology, BTO_0000777)
Set type: biological term
Association: gene-biological term associations from literature-supported statements describing functions of genes
Measurement: association by literature curation

Genes (85):
- ABCG2 (ATP binding cassette subfamily G member 2 (JR blood group))
- ADAM10 (ADAM metallopeptidase domain 10)
- ADAM9 (ADAM metallopeptidase domain 9)
- ASIC1 (acid sensing ion channel subunit 1)
- BECN1 (beclin 1)
- BIRC5 (baculoviral IAP repeat containing 5)
- BSG (basigin (Ok blood group))
- CCND1 (cyclin D1)
- CDH1 (cadherin 1)
- CDH12 (cadherin 12)
- CDKN2A (cyclin dependent kinase inhibitor 2A)
- CTNNB1 (catenin beta 1)
- CTSD (cathepsin D)
- CXCR4 (C-X-C motif chemokine receptor 4)
- DNMT1 (DNA methyltransferase 1)
- EFNA1 (ephrin A1)
- EGFR (epidermal growth factor receptor)
- EN1 (engrailed homeobox 1)
- EPAS1 (endothelial PAS domain protein 1)
- EPHA2 (EPH receptor A2)
- ESR2 (estrogen receptor 2)
- EZR (ezrin)
- FCER2 (Fc epsilon receptor II)
- FGF2 (fibroblast growth factor 2)
- FGFR3 (fibroblast growth factor receptor 3)
- GHRL (ghrelin and obestatin prepropeptide)
- HIF1A (hypoxia inducible factor 1 subunit alpha)
- HMGB1 (high mobility group box 1)
- HSPA5 (heat shock protein family A (Hsp70) member 5)
- ID1 (inhibitor of DNA binding 1)
- IFNG (interferon gamma)
- IGF1 (insulin like growth factor 1)
- IL6 (interleukin 6)
- KIT (KIT proto-oncogene, receptor tyrosine kinase)
- KRAS (KRas proto-oncogene, GTPase)
- KRT20 (keratin 20)
- L1CAM (L1 cell adhesion molecule)
- LGALS3 (galectin 3)
- MAP1LC3A (microtubule associated protein 1 light chain 3 alpha)
- MAPK1 (mitogen-activated protein kinase 1)
- MAPK14 (mitogen-activated protein kinase 14)
- MAPK3 (mitogen-activated protein kinase 3)
- MCAM (melanoma cell adhesion molecule)
- MCM3 (minichromosome maintenance complex component 3)
- MDM2 (MDM2 proto-oncogene)
- MIR17HG (miR-17-92a-1 cluster host gene)
- MMP15 (matrix metallopeptidase 15)
- MMP2 (matrix metallopeptidase 2)
- MMP7 (matrix metallopeptidase 7)
- MMP9 (matrix metallopeptidase 9)
- MYB (MYB proto-oncogene, transcription factor)
- NCAM1 (neural cell adhesion molecule 1)
- NFIB (nuclear factor I B)
- NGF (nerve growth factor)
- NOTCH4 (notch receptor 4)
- NRP2 (neuropilin 2)
- NTRK1 (neurotrophic receptor tyrosine kinase 1)
- PA2G4 (proliferation-associated 2G4)
- PCNA (proliferating cell nuclear antigen)
- PDCD4 (programmed cell death 4)
- PDPN (podoplanin)
- PIN1 (peptidylprolyl cis/trans isomerase, NIMA-interacting 1)
- PROM1 (prominin 1)
- REG4 (regenerating family member 4)
- RELA (RELA proto-oncogene, NF-kB subunit)
- RNASE3 (ribonuclease A family member 3)
- RPL39L (ribosomal protein L39 like)
- RUNX3 (RUNX family transcription factor 3)
- SBSN (suprabasin)
- SFN (stratifin)
- SKP2 (S-phase kinase associated protein 2)
- SLC7A5 (solute carrier family 7 member 5)
- SNAI2 (snail family transcriptional repressor 2)
- SOX10 (SRY-box transcription factor 10)
- SOX4 (SRY-box transcription factor 4)
- SPN (sialophorin)
- TBX1 (T-box transcription factor 1)
- TERT (telomerase reverse transcriptase)
- TNFSF10 (TNF superfamily member 10)
- TP53 (tumor protein p53)
- TP63 (tumor protein p63)
- TWIST2 (twist family bHLH transcription factor 2)
- USP22 (ubiquitin specific peptidase 22)
- VEGFA (vascular endothelial growth factor A)
- ZEB2 (zinc finger E-box binding homeobox 2)
